microRNA set: collecting duct development
Species: Homo sapiens
Database: miEAA, miRPathDB GO Biological process mature

microRNAs (2):
hsa-miR-4763-3p, hsa-miR-1207-5p
